xeroderma
Homo sapiens, Harmonizome dataset GeneRIF Biological Term Annotations

Set type: biological term
Association: gene-biological term associations from literature-supported statements describing functions of genes
Measurement: association by literature curation

Genes (24):
APEX1, ATR, CETN2, DDB2, ERCC1, ERCC2, ERCC3, ERCC4, ERCC5, GTF2H5, MMP13, MMS19, POLH, RAD23A, RAD23B, REV3L, SMO, TDG, TP53, TP73, XPA, XPC, XRCC1, XRCC3
